GO term: tRNA (N(6)-L-threonylcarbamoyladenosine(37)-C(2))-methylthiotransferase activity
Species: Xenopus laevis
Database: Gene Ontology annotations
Description: Catalysis of the reaction: N(6)-L-threonylcarbamoyladenosine(37) in tRNA + [sulfur carrier]-SH + AH2 + 2 S-adenosyl-L-methionine = 2-methylsulfanyl-N(6)-L-threonylcarbamoyladenosine(37) in tRNA + [sulfur carrier]-H + 5'-deoxyadenosine + L-methionine + A + S-adenosyl-L-homocysteine + 2 H+.
Identifier: GO:0035598
Synonyms: N6-threonylcarbomyladenosine methylthiotransferase activity; t6A methylthiotransferase activity
Parent terms: is a methylthiotransferase activity; is a catalytic activity, acting on a tRNA
Aspect: molecular function
Evidence codes: IEA electronic annotation

Genes annotated directly (1):
- cdkal1.S (CDK5 regulatory subunit associated protein 1-like 1 S homeolog): enables, IEA
